GO term: glycosaminoglycan catabolic process
Species: Gallus gallus
Database: Gene Ontology annotations
Description: The chemical reactions and pathways resulting in the breakdown of glycosaminoglycans, any one of a group of linear polysaccharides composed of repeating disaccharide units.
Identifier: GO:0006027
Synonyms: glycosaminoglycan breakdown; glycosaminoglycan catabolism; glycosaminoglycan degradation
Parent terms: is a aminoglycan catabolic process; is a glycosaminoglycan metabolic process
Child terms with annotated genes: peptidoglycan catabolic process (4); hyaluronan catabolic process (13)
Aspect: biological process
Evidence codes: IBA biological aspect of ancestor; IEA electronic annotation

Genes annotated directly (3):
- HYAL2 (hyaluronidase 2): involved in, IEA
- IDS (iduronate 2-sulfatase): involved in, IEA
- SGSH (N-sulfoglucosamine sulfohydrolase): involved in, IBA; IEA

Further genes annotated to more specific terms (16):
CEMIP, CEMIP2, GUSB, HEXA, HEXB, HMMR, HYAL1, HYAL3, HYAL6, LOC418701, LYG3, LYG4, LYVE1, PGLYRP2, SPAM1, STAB2
